E2F2 (E2F transcription factor 2)
Homo sapiens, ChEA3 tissue library, breast

Content: genes co-expressed with the factor in samples of this tissue

Co-expressed genes (300):
POLA2 CHAF1B ARHGEF39 CHEK2 WDR76 SPC24 GINS3 AUNIP WDR62 PSPH MYBL2 PANK1 ZNF713 DMBX1 ESPL1 ORC1 SKA1 GINS1 FAM111B XPNPEP3 CCNF FANCD2 STIL KIF18B POLQ
MCM6 MSH6 BRCA1 ZFP42 MCM4 CDT1 SPATA33 RAD54L SGO2 STEEP1 ESCO2 CEP78 BRI3BP ZNF726 ACBD7 CHRNA5 METTL2B GMPS SLC1A6 GEMIN6 FOXM1 RFC2 ZNF714 DDX19A MPLKIP
SLC25A21 NDC80 BIRC5 BLM ZNF850 AIRIM RAD51 CA5A PLCXD1 ZFP64 FOXRED2 FANCI DGCR5 FAAP24 GINS4 RIPPLY3 E2F1 SAG CLN6 ZYG11A MAP3K15 FANCC MANSC1 PAAF1 SPC25
ZNF674 ZNF695 FANCG SLC25A33 CMC2 TICRR MMS22L TRMT2B E2F8 MCM2 MOCS3 COA7 CENPM TIMELESS RFC3 LMNB1 TMPRSS4 C2orf15 ZNF566 NMNAT1 RPUSD3 RTKN2 FIRRM ATP1A4 SLC47A1
ZNF556 CRPPA RMI2 MEIOC NEK2 ASF1B FCF1 MRPL48 SLC16A10 OPA3 CCDC150 DHTKD1 PKMYT1 GINS2 HYKK SMIM45 DPY19L2P2 EXOSC2 CHST6 AKAP5 ELOC DHODH NANOG SWSAP1 TTF2
MED9 TIPIN ZNF774 NKAP ZNF283 SPIN4 CHEK1 ZNF620 EYA3 C2orf81 L2HGDH ATP6V0D2 MIR9-1HG IZUMO1 SGO1 RAD51D TROAP CYB5R5 MORN3 RP11-586D19.1 SLC6A17 TPD52L1 PRPF38A CLLU1 KIF6
TCEANC2 MRPL42P4 CNR2 MTO1 PIGP ZNF724 RP11-307A17.2 CHRNA7 GNG4 UQCRHL ZNF100 HAP1 CNKSR3 DDX50P1 LIN54 CDCA5 HELLS IDO2 KIR3DX1 POU6F2 DBF4B ZNF829 RP11-111M22.2 MTHFD1 TLCD3B
MTA3 HDIP1 CDCA3 METTL6 KCTD19 ABCB9 ZNF681 ZNF619 CEP85 RP11-10O17.1 LRRTM4 CDC45 PCLAF ABHD18 XRCC2 CCDC62 PIGX MRPS17 C2orf80 DBR1 SLC36A2 MCM7 SLC25A40 ZNF766 CENPK
RP11-308D16.2 CPSF2 MELK CCDC81 BMP8B RP5-1000K24.2 C2CD3 ARHGAP11B KCNA7 MS4A10 CFAP418 RHNO1 COA1 RP11-455G16.1 AL354828.2 FBXW10 RP11-169L17.3 ZNF716 TEDC2 NPFFR1 AC156455.2 LRRC57 HAT1 LRTOMT ZNF793
WDR31 MAST1 ZBTB8B ACTG1P9 GK5 ZNF519 SCAI BCL2L15 AC136289.1 BDH1 SANBR ZNF383 RP11-266I3.1 TMEM192 MRPS17P1 OAZ3 LRRC74BNL ANKRD13C-DT CNOT10 MCF2L2 ZNF554 ZNF639 EFCAB11 TMC2 MRPS33
CTD-2245F17.3 ZRANB3 SLC35E3 RUMY1 FANCA CTD-2521M24.4 SPATS2 GALR1 UBXN2A RFWD3 TSPAN10 SMIM31 KIAA1958 RRM2 HINFP AGBL4 SEH1L ZNF765 DNMT3B PPARGC1B SYT5 CEP57L1 CENPA CDHR4 SLC27A5
CCDC38 OPRD1 CENPO SFMBT1 CENPN ZNF347 FBXO5 SAPCD2 ZNF70 SIRT5 RP11-74M13.4 LPO REDIC1 ZNF738 RP11-617J18.1 ANAPC15 ANKS4B PHACTR4 LRRC37A9P ZSCAN2 C5AR2 POLD3 LSM8 ZNF396 PAX6
